tRNA (cytidine-N5)-methyltransferase activity
Mus musculus, Gene Ontology annotations

Catalysis of the reaction: a cytidine in tRNA + S-adenosyl-L-methionine = a 5-methylcytidine in tRNA + S-adenosyl-L-homocysteine + H+. This modification can occur on several residues, including cytidine(34), cytidine(40), cytidine(48), and cytidine(49).

Identifier: GO:0016428
Synonyms: tRNA (cytidine-5-)-methyltransferase activity; tRNA (cytosine-5-)-methyltransferase activity
Parent terms: is a tRNA (cytidine) methyltransferase activity
Aspect: molecular function
Evidence codes: IBA biological aspect of ancestor; IDA direct assay; IEA electronic annotation; IMP mutant phenotype; ISO sequence orthology; ISS sequence or structural similarity

Genes annotated directly (5):
- Nsun2 (NOL1/NOP2/Sun domain family member 2): enables, IMP PMID:22885326; IDA PMID:23871666; IDA PMID:31276587; IDA PMID:31287866; 3 more
- Nsun3 (NOL1/NOP2/Sun domain family member 3): enables, ISS; IBA; IEA; ISO
- Nsun4 (NOL1/NOP2/Sun domain family, member 4): enables, IBA
- Nsun6 (NOL1/NOP2/Sun domain family member 6): enables, ISS; IEA; ISO
- Trdmt1 (tRNA aspartic acid methyltransferase 1): enables, IMP PMID:22885326; IMP PMID:26271101; IBA; IEA; 1 more
